Organism: Homo sapiens
Source: DisGeNET, all sources
Class: Disease or Syndrome

Score 0.1 to 0.3 (2):
- NR3C2 (nuclear receptor subfamily 3 group C member 2)
- REN (renin)

Score below 0.1, mostly text-mined (45):
HTN3, ACE, CYP11B2, LEP, SHBG, SELENBP1, ADIPOQ, CCHCR1, AGT, IL6, PTPRD, NAT2, ALB, ATP2B1, AVP, CRP, EDN1, ELK3, EPHB1, FLT1, GSTM1, HP, HPR, KCNJ5, LEPR,
MMP2, MMP9, MSX2, NOS3, NTS, OSBP, ABCB1, RGS2, SCNN1B, CCL2, SLC5A2, SLC6A2, TIMP2, TNF, TRH, TBC1D9, PANX1, QPCT, LMNTD1, RLS2

Disease: Resistant hypertensive disorder
UMLS: C0745130
